Organism: Homo sapiens
Source: Enrichr library Orphanet Augmented 2021
Set type: genes associated with a disease
Resource: http://www.orphadata.org/

Genes (100):
- ACTL6B (actin like 6B)
- ADCY2 (adenylate cyclase 2)
- ADCYAP1R1 (ADCYAP receptor type I)
- ADGRA1 (adhesion G protein-coupled receptor A1)
- AMER2 (APC membrane recruitment protein 2)
- AMER3 (APC membrane recruitment protein 3)
- ANKS1B (ankyrin repeat and sterile alpha motif domain containing 1B)
- AP3B2 (adaptor related protein complex 3 subunit beta 2)
- ASTN1 (astrotactin 1)
- ATCAY (ATCAY kinesin light chain interacting caytaxin)
- ATP1B2 (ATPase Na+/K+ transporting subunit beta 2)
- CA10 (carbonic anhydrase 10 (inactive))
- CACNA1A (calcium voltage-gated channel subunit alpha1 A)
- CACNG2 (calcium voltage-gated channel auxiliary subunit gamma 2)
- CADM2 (cell adhesion molecule 2)
- CADPS (calcium dependent secretion activator)
- CELF4 (CUGBP Elav-like family member 4)
- CELF5 (CUGBP Elav-like family member 5)
- CLVS2 (clavesin 2)
- CNTN2 (contactin 2)
- CRB1 (crumbs cell polarity complex component 1)
- CTNNA2 (catenin alpha 2)
- DDX25 (DEAD-box helicase 25)
- DGKB (diacylglycerol kinase beta)
- DPP6 (dipeptidyl peptidase like 6)
- EFR3B (EFR3 homolog B)
- ELAVL3 (ELAV like RNA binding protein 3)
- ELAVL4 (ELAV like RNA binding protein 4)
- FAM135B (family with sequence similarity 135 member B)
- FRRS1L (ferric chelate reductase 1 like)
- FUT9 (fucosyltransferase 9)
- GABRA1 (gamma-aminobutyric acid type A receptor subunit alpha1)
- GAD2 (glutamate decarboxylase 2)
- GALNT17 (polypeptide N-acetylgalactosaminyltransferase 17)
- GFAP (glial fibrillary acidic protein)
- GPM6A (glycoprotein M6A)
- GRIA1 (glutamate ionotropic receptor AMPA type subunit 1)
- GRIA2 (glutamate ionotropic receptor AMPA type subunit 2)
- GRIA4 (glutamate ionotropic receptor AMPA type subunit 4)
- GRIN2A (glutamate ionotropic receptor NMDA type subunit 2A)
- GRM3 (glutamate metabotropic receptor 3)
- HEPACAM (hepatic and glial cell adhesion molecule)
- HTR5A (5-hydroxytryptamine receptor 5A)
- KCNJ3 (potassium inwardly rectifying channel subfamily J member 3)
- KCNJ6 (potassium inwardly rectifying channel subfamily J member 6)
- KCNJ9 (potassium inwardly rectifying channel subfamily J member 9)
- LGI1 (leucine rich glioma inactivated 1)
- LMO3 (LIM domain only 3)
- LRRC4C (leucine rich repeat containing 4C)
- LSAMP (limbic system associated membrane protein)
- MAGI2 (membrane associated guanylate kinase, WW and PDZ domain containing 2)
- MIR9-1HG (MIR9-1 host gene)
- MMD2 (monocyte to macrophage differentiation associated 2)
- MYT1L (myelin transcription factor 1 like)
- NCAN (neurocan)
- NEUROD1 (neuronal differentiation 1)
- NEUROD2 (neuronal differentiation 2)
- NOVA1 (NOVA alternative splicing regulator 1)
- NPAS3 (neuronal PAS domain protein 3)
- NRXN1 (neurexin 1)
- NSG2 (neuronal vesicle trafficking associated 2)
- NTRK3 (neurotrophic receptor tyrosine kinase 3)
- OPCML (opioid binding protein/cell adhesion molecule like)
- PAK3 (p21 (RAC1) activated kinase 3)
- PAK5 (p21 (RAC1) activated kinase 5)
- PCSK2 (proprotein convertase subtilisin/kexin type 2)
- PMP2 (peripheral myelin protein 2)
- PRRG3 (proline rich and Gla domain 3)
- PTCHD1 (patched domain containing 1)
- RAB3C (RAB3C, member RAS oncogene family)
- RBFOX1 (RNA binding fox-1 homolog 1)
- RBFOX3 (RNA binding fox-1 homolog 3)
- RFX4 (regulatory factor X4)
- SCG3 (secretogranin III)
- SCN1A (sodium voltage-gated channel alpha subunit 1)
- SCN2B (sodium voltage-gated channel beta subunit 2)
- SCN3B (sodium voltage-gated channel beta subunit 3)
- SEZ6 (seizure related 6 homolog)
- SHISA6 (shisa family member 6)
- SLC1A2 (solute carrier family 1 member 2)
- SLC24A2 (solute carrier family 24 member 2)
- SLC7A14 (solute carrier family 7 member 14)
- SLITRK2 (SLIT and NTRK like family member 2)
- SNTG1 (syntrophin gamma 1)
- SRRM4 (serine/arginine repetitive matrix 4)
- ST8SIA3 (ST8 alpha-N-acetyl-neuraminide alpha-2,8-sialyltransferase 3)
- STMN4 (stathmin 4)
- SVOP (SV2 related protein)
- SYNPR (synaptoporin)
- TBR1 (T-box brain transcription factor 1)
- TCEAL5 (transcription elongation factor A like 5)
- TCEAL6 (transcription elongation factor A like 6)
- TMEM130 (transmembrane protein 130)
- TMEM196 (transmembrane protein 196)
- TNR (tenascin R)
- TRPM3 (transient receptor potential cation channel subfamily M member 3)
- TTYH1 (tweety family member 1)
- UNC79 (unc-79 subunit of NALCN channel complex)
- VSTM2A (V-set and transmembrane domain containing 2A)
- XKR4 (XK related 4)

Gene set: Autosomal dominant primary microcephaly ORPHA:2514
